Phenotype: epidermis
Species: Danio rerio
Database: ZFIN single-gene phenotypes, by affected structure or process
Description: A cellular, multilayered epithelium derived from the ectoderm. Zebrafish epidermis consists only of living cells unlike terrestrial vertebrates in which dead, keratinized cells are present.
Identifier: ZFA:0000105
Parent terms: is a anatomical entity; is a epithelium; part of integument
Child terms with annotated genes: epidermal superficial stratum (3); epidermal basal stratum (8)
Aspect: zebrafish anatomy

Genes whose perturbation gives this phenotype (88):
- llgl1 (LLGL scribble cell polarity complex component 1): (cell cortex decreased amount) mw43Tg + MO1-llgl1 ZDB-PUB-200828-4
- abca12 (ATP binding cassette subfamily A member 12): (morphology) WT + MO1-abca12 ZDB-PUB-110811-13
- cav1 (caveolin 1): (actin cytoskeleton disorganized) WT + MO1-cav1 ZDB-PUB-061227-25; (cell size) WT + MO1-cav1 ZDB-PUB-061227-25; (actin cytoskeleton disorganized) WT + MO2-cav1 ZDB-PUB-061227-25; 1 more
- unm_t30683: (structure) unm_t30683<t30683> (TU) ZDB-PUB-060606-1
- unm_t31327: (structure) unm_t31327<t31327> (TU) ZDB-PUB-060606-1
- svep1 (sushi, von Willebrand factor type A, EGF and pentraxin domain containing 1): (cell adhesion disrupted) WT + MO2-svep1 ZDB-PUB-161129-3; (rough) WT + MO2-svep1 ZDB-PUB-161129-3
- unm_t31085: (structure) unm_t31085<t31085> (TU) ZDB-PUB-060606-1
- unm_t31201: (quality) unm_t31201<t31201> (TU) ZDB-PUB-060606-1
- itga3b (integrin subunit alpha 3b): (membrane decreased distribution) itga3b<sa22024/+> ZDB-PUB-220206-3; (membrane absent) itga3b<sa22024/sa22024> ZDB-PUB-220206-3; (membrane decreased distribution) WT + MO3-itga3b ZDB-PUB-220206-3
- slc39a11 (solute carrier family 39, member 11): (refractivity) slc39a11<zju41/zju41> ZDB-PUB-240808-10
- unm_t30689: (structure) unm_t30689<t30689> (TU) ZDB-PUB-060606-1
- pard3ab (par-3 family cell polarity regulator alpha, b): (cell-cell junction decreased amount) s843Tg; sd2Tg + MO1-pard3ab ZDB-PUB-170810-5; (actin cytoskeleton structure) s843Tg; sd2Tg + MO3-pard3ab ZDB-PUB-170810-5
- unm_t30572: (necrotic) unm_t30572<t30572> (TU) ZDB-PUB-060606-1
- ftr82 (finTRIM family, member 82): (apoptotic process increased occurrence) WT + MO2-ftr82 ZDB-PUB-170119-3
- unm_t31488: (structure) unm_t31488<t31488> (TU) ZDB-PUB-060606-1
- unm_t30829: (structure) unm_t30829<t30829> (TU) ZDB-PUB-060606-1
- msk: (morphology) msk<a4> (AB) ZDB-PUB-970812-14
- col14a1a (collagen, type XIV, alpha 1a): (basement membrane absent) WT + MO1-col14a1a ZDB-PUB-130125-10; (basement membrane decreased thickness) WT + MO1-col14a1a ZDB-PUB-130125-10; (basement membrane morphology) WT + MO1-col14a1a ZDB-PUB-130125-10
- unm_t31304: (structure) unm_t31304<t31304> (TU) ZDB-PUB-060606-1
- spint1a (serine peptidase inhibitor, Kunitz type 1 a): (disorganized) spint1a<hi2217Tg/hi2217Tg> (AB) ZDB-PUB-070924-4; (potentially cancerous lesions increased amount) spint1a<hi2217Tg/hi2217Tg> ZDB-PUB-230812-46; (aggregated) spint1a<hi2217Tg/hi2217Tg> ZDB-PUB-070907-19; 2 more
- popdc1 (popeye domain cAMP effector 1): (separated from muscle) WT + MO2-popdc1 ZDB-PUB-121010-19; (separated from muscle) WT + MO1-popdc1 ZDB-PUB-121010-19
- unm_t31161: (structure) unm_t31161<t31161> (TU) ZDB-PUB-060606-1
- unm_t30686: (structure) unm_t30686<t30686> (TU) ZDB-PUB-060606-1
- ctns (cystinosin, lysosomal cystine transporter): (melanocyte structurally discontinuous) ctns<sa14661/sa14661> (AB) ZDB-PUB-210911-11
- unm_t30919: (structure) unm_t30919<t30919> (TU) ZDB-PUB-060606-1
- celsr1a (cadherin EGF LAG seven-pass G-type receptor 1a): (decreased amount) celsr1a<t31786/t31786> (TU) ZDB-PUB-200128-13; (decreased thickness) celsr1a<t31786/t31786> (TU) ZDB-PUB-200128-13
- unm_t30869: (structure) unm_t30869<t30869> (TU) ZDB-PUB-060606-1
- epcam (epithelial cell adhesion molecule): (potentially cancerous lesions increased amount) epcam<hi2151Tg/hi2151Tg> ZDB-PUB-230812-46
- foxi3a (forkhead box I3a): (pore complex absent) AB + MO4-foxi3a ZDB-PUB-070330-32
- gtpbp1l (GTP binding protein 1, like): (apoptotic process increased occurrence) ci5Tg + MO1-gtpbp1l ZDB-PUB-221224-8
- kl (klotho): (necrotic) kl<zf3212/zf3212> (TU) ZDB-PUB-190912-13
- unm_t31202: (structure) unm_t31202<t31202> (TU) ZDB-PUB-060606-1
- unm_t30690: (increased thickness) unm_t30690<t30690> (TU) ZDB-PUB-060606-1
- unm_t30904: (structure) unm_t30904<t30904> (TU) ZDB-PUB-060606-1
- unm_t30506: (structure) unm_t30506<t30506> (TU) ZDB-PUB-060606-1
- col17a1a (collagen, type XVII, alpha 1a): (structure) WT + MO1-col17a1a ZDB-PUB-100806-2; (vacuolated) WT + MO1-col17a1a ZDB-PUB-100806-2
- septin9a (septin 9a): (aggregated) WT + MO1-septin9a ZDB-PUB-100601-5; (aggregated) WT + MO2-septin9a ZDB-PUB-100601-5
- snap29 (synaptosome associated protein 29): (morphology) WT + MO1-snap29 ZDB-PUB-110811-13
- oxt (oxytocin): (somatic stem cell decreased amount) AB + MO1-oxt ZDB-PUB-101201-14
- clint1a (clathrin interactor 1a): (malformed) clint1a<hi1520Tg/hi1520Tg> (AB) ZDB-PUB-090706-18; (potentially cancerous lesions increased amount) clint1a<hi1520Tg/hi1520Tg> ZDB-PUB-230812-46; (neutrophil mislocalised) clint1a<hi1520Tg/hi1520Tg> (AB) ZDB-PUB-090706-18; 3 more
- unm_t30682: (structure) unm_t30682<t30682> (TU) ZDB-PUB-060606-1
- unm_t31493: (structure) unm_t31493<t31493> (TU) ZDB-PUB-060606-1
- pth1a (parathyroid hormone 1a): (has fewer parts of type somatic stem cell) WT + MO2-pth1a ZDB-PUB-150415-2; (somatic stem cell decreased distribution) WT + MO2-pth1a ZDB-PUB-150415-2; (somatic stem cell decreased amount) WT + MO2-pth1a ZDB-PUB-150415-2
- piezo1 (piezo type mechanosensitive ion channel component 1 (Er blood group)): (mitotic cell cycle decreased rate) AB + CRISPR1-piezo1 ZDB-PUB-170720-16; (mitotic cell cycle decreased rate) AB + MO1-piezo1 ZDB-PUB-170720-16
- unm_t31077: (structure) unm_t31077<t31077> (TU) ZDB-PUB-060606-1
- unm_t30685: (structure) unm_t30685<t30685> (TU) ZDB-PUB-060606-1
- klf4 (KLF transcription factor 4): (somatic stem cell decreased amount) klf4<as32/+> ZDB-PUB-190402-19; (somatic stem cell decreased amount) klf4<as32/as32> ZDB-PUB-190402-19; (somatic stem cell decreased amount) WT + MO1-klf4 + MO2-klf4 ZDB-PUB-190402-19
- ca5a (carbonic anhydrase 5a): (damaged) ca5a<hu8653/hu8653> ZDB-PUB-120706-2
- rhs: (cell population proliferation increased occurrence) rhs<t30505/t30505>; zf106Tg ZDB-PUB-180913-26; (structure) rhs<t30505> (TU) ZDB-PUB-060606-1
- unm_t30693: (structure) unm_t30693<t30693> (TU) ZDB-PUB-060606-1
- unm_t31442: (structure) unm_t31442<t31442> (TU) ZDB-PUB-060606-1
- unm_t30507: (structure) unm_t30507<t30507> (TU) ZDB-PUB-060606-1
- unm_t31443: (structure) unm_t31443<t31443> (TU) ZDB-PUB-060606-1
- unm_t30995: (structure) unm_t30995<t30995> (TU) ZDB-PUB-060606-1
- cib2 (calcium and integrin binding family member 2): (keratinocyte morphology) WT + MO2-cib2 ZDB-PUB-121010-37
- foxi3b (forkhead box I3b): (pore complex decreased amount) AB + MO2-foxi3b ZDB-PUB-070330-32
- unm_t30855: (structure) unm_t30855<t30855> (TU) ZDB-PUB-060606-1
- atp1b1a (ATPase Na+/K+ transporting subunit beta 1a): (epidermal cell absent) atp1b1a<m14/m14> (AB) ZDB-PUB-080327-1; (basement membrane broken) atp1b1a<m14/m14>; gz7Tg ZDB-PUB-160531-1; (basement membrane decreased distribution) atp1b1a<m14/m14> ZDB-PUB-160531-1; 7 more
- unm_t30862: (structure) unm_t30862<t30862> (TU) ZDB-PUB-060606-1
- tmprss4a (transmembrane serine protease 4a): (disorganized) WT + MO1-tmprss4a ZDB-PUB-110613-35
- unm_t30994: (necrotic) unm_t30994<t30994> (TU) ZDB-PUB-060606-1
- unm_t30285: (structure) unm_t30285<t30285> (TU) ZDB-PUB-060606-1
- unm_t30917: (structure) unm_t30917<t30917> (TU) ZDB-PUB-060606-1
- unm_t30165: (structure) unm_t30165<t30165> (TU) ZDB-PUB-060606-1
- llgl2 (LLGL scribble cell polarity complex component 2): (quality) llgl2<to6/to6> ZDB-PUB-060503-2
- unm_t30166: (structure) unm_t30166<t30166> (TU) ZDB-PUB-060606-1
- unm_t30692: (structure) unm_t30692<t30692> (TU) ZDB-PUB-060606-1
- unm_t31444: (structure) unm_t31444<t31444> (TU) ZDB-PUB-060606-1
- unm_t30687: (structure) unm_t30687<t30687> (TU) ZDB-PUB-060606-1
- kank3 (KN motif and ankyrin repeat domains 3): (epidermal cell separated from epidermis epidermal cell) WT + MO1-kank3 ZDB-PUB-120306-19
- unm_t31075: (structure) unm_t31075<t31075> (TU) ZDB-PUB-060606-1
- unm_t30423: (structure) unm_t30423<t30423> (TU) ZDB-PUB-060606-1
- wdr1 (WD repeat domain 1): (filamentous actin aggregated) wdr1<t31103/t31103> ZDB-PUB-190902-21
- unm_t30691: (structure) unm_t30691<t30691> (TU) ZDB-PUB-060606-1
- unm_t31487: (structure) unm_t31487<t31487> (TU) ZDB-PUB-060606-1
- unm_t30269: (structure) unm_t30269<t30269> (TU) ZDB-PUB-060606-1
- rad21a (RAD21 cohesin complex component a): (melanocyte position) rad21a<nz171/nz171> ZDB-PUB-151001-6; (melanocyte position) WT + MO2-rad21a ZDB-PUB-151001-6
- lrmda (leucine rich melanocyte differentiation associated): (blistered) WT + MO2-lrmda + MO4-tp53 ZDB-PUB-130222-12
- unm_t30830: (structure) unm_t30830<t30830> (TU) ZDB-PUB-060606-1
- unm_t30833: (structure) unm_t30833<t30833> (TU) ZDB-PUB-060606-1
- pycr1a (pyrroline-5-carboxylate reductase 1a): (atrophied) WT + MO1-pycr1a ZDB-PUB-090807-9
- myo5b (myosin VB): (structure) myo5b<t30835> (TU) ZDB-PUB-060606-1; (increased amount) TU + MO1-myo5b ZDB-PUB-210928-19; (structure) myo5b<t30834> (TU) ZDB-PUB-060606-1
- unm_t31203: (structure) unm_t31203<t31203> (TU) ZDB-PUB-060606-1
- unm_t31084: (structure) unm_t31084<t31084> (TU) ZDB-PUB-060606-1
- unm_t30905: (structure) unm_t30905<t30905> (TU) ZDB-PUB-060606-1
- unm_t30571: (structure) unm_t30571<t30571> (TU) ZDB-PUB-060606-1
- pycr1b (pyrroline-5-carboxylate reductase 1b): (atrophied) WT + MO1-pycr1b ZDB-PUB-090807-9
- unm_t31186: (structure) unm_t31186<t31186> (TU) ZDB-PUB-060606-1

Further genes annotated to more specific terms (5):
- apc (APC regulator of WNT signaling pathway)
- capn12 (calpain 12)
- f2rl1.2 (F2R like trypsin receptor 1, tandem duplicate 2)
- fermt1 (FERM domain containing kindlin 1)
- lama5 (laminin subunit alpha 5)
